# cellular response to acidic pH

Organism: Danio rerio
Source: Gene Ontology annotations
Aspect: biological process
Evidence codes: IDA direct assay; IEA electronic annotation

Any process that results in a change in state or activity of a cell (in terms of movement, secretion, enzyme production, gene expression, etc.) as a result of a pH stimulus with pH < 7. pH is a measure of the acidity or basicity of an aqueous solution.

Genes annotated directly (1):
- gpr4 (G protein-coupled receptor 4): involved in, IDA PMID:39799123; IEA

Identifier: GO:0071468
Parent terms: is a response to acidic pH; is a cellular response to pH
